La ribonucleoproteins (LARP)
Homo sapiens, HGNC gene groups

References: PMID:28782243.

Identifier: HGNC group 625

Members (7):
- LARP1 (La ribonucleoprotein 1, translational regulator)
- LARP1B (La ribonucleoprotein 1B)
- LARP4 (La ribonucleoprotein 4)
- LARP4B (La ribonucleoprotein 4B)
- LARP6 (La ribonucleoprotein 6, translational regulator)
- LARP7 (La ribonucleoprotein 7, transcriptional regulator)
- SSB (small RNA binding exonuclease protection factor La)
